# nickel cation transmembrane transporter activity (GO:0015099)

Organism: Mus musculus
Source: miEAA, GO Annotations indirect mature

microRNAs (17):
mmu-miR-15a-5p, mmu-miR-582-5p, mmu-miR-669f-3p, mmu-miR-466i-3p, mmu-miR-329-3p, mmu-miR-132-3p, mmu-miR-709, mmu-miR-466f-3p, mmu-miR-362-3p, mmu-miR-1839-5p, mmu-miR-1967, mmu-miR-467f, mmu-miR-298-5p, mmu-miR-379-5p, mmu-miR-1193-5p, mmu-miR-212-3p, mmu-miR-804
